Organism: Mus musculus
Source: miEAA, GO Annotations indirect mature

microRNAs (7):
- mmu-miR-1896
- mmu-miR-3064-5p
- mmu-miR-3085-3p
- mmu-miR-3087-3p
- mmu-miR-3113-5p
- mmu-miR-3470b
- mmu-miR-425-5p

microRNA set: positive regulation of succinate dehydrogenase activity (GO:1904231)
